Phenotype: Hypoplasia of the lower eyelids
Species: Homo sapiens
Database: Human Phenotype Ontology gene annotations
Description: Underdevelopment of the lower eyelid.
Identifier: HP:0007697
Synonyms: Decreased size of lower eyelid; Underdevelopment of lower eyelid
Parent terms: is a Hypoplasia of eyelid

Genes with this phenotype in their diseases (1):
- EIF5A (eukaryotic translation initiation factor 5A): Faundes-Banka syndrome (OMIM:619376, 1/7)
